hereditary spastic paraplegia 2
Mus musculus, Alliance of Genome Resources disease annotations

A hereditary spastic paraplegia that has material basis in mutation in the PLP1 gene on chromosome Xq22.2.

Identifier: DOID:0110773
Synonyms: spastic paraplegia 2; spastic paraplegia type 2; SPG2; SPPX2; X-linked spastic paraplegia 2
Parent terms: is a X-linked recessive disease; is a hereditary spastic paraplegia
Evidence codes: IEA electronic annotation; TAS traceable author statement

Associated genes (1):
- Plp1 (proteolipid protein (myelin) 1): implicated, TAS (Plp1<tm1Kan>) PMID:9616125; TAS (Plp1<tm1Kan>) PMID:28836307; TAS (Plp1<tm1c(EUCOMM)Wtsi>) PMID:28836307 | implicated via orthology, IEA based on PLP1 (Hsa)

Shown not to apply (1):
- Plp1 : not implicated, TAS (Plp1<tm1c(EUCOMM)Wtsi>) PMID:28836307
